Rtn3
Mus musculus, miEAA, NPInter mature

microRNAs (3):
- mmu-miR-370-3p
- mmu-miR-871-5p
- mmu-miR-883a-3p
